# Focal adhesion PI3K Akt mTOR signaling

Organism: Homo sapiens
Source: Harmonizome dataset WikiPathways Pathways 2024
Set type: pathway
Association: protein-pathway associations from curated pathways
Measurement: association by literature curation

Genes (303):
ACACA AKT1 AKT1S1 AKT2 AKT3 ANGPT1 ANGPT2 ANGPT4 ATF2 ATF4 ATF6B BAD CAB39 CAB39L CASP9 CDC37 CDKN1A CDKN1B CHAD CHRM1 CHRM2 COL11A1 COL11A2 COL1A1 COL1A2
COL2A1 COL3A1 COL4A1 COL4A2 COL4A4 COL4A6 COL5A1 COL5A2 COL5A3 COL6A2 COMP CREB1 CREB3 CREB3L1 CREB3L2 CREB3L3 CREB3L4 CREB5 CRTC2 CSF1 CSF1R CSF3 CSF3R CSH1 DDIT4
EFNA1 EFNA2 EFNA3 EFNA4 EFNA5 EGF EGFR EIF4B EIF4E EIF4E1B EIF4E2 EIF4EBP1 ELAVL1 EPAS1 EPHA2 EPO EPOR F2R FGF1 FGF10 FGF11 FGF12 FGF13 FGF14 FGF16
FGF17 FGF18 FGF19 FGF2 FGF20 FGF21 FGF22 FGF3 FGF4 FGF6 FGF7 FGF8 FGF9 FGFR1 FGFR2 FGFR3 FGFR4 FLT1 FLT4 FN1 FOXA1 FOXO1 FOXO3 GHR GNB1
GNB2 GNB3 GNB4 GNG10 GNG11 GNG12 GNG13 GNG2 GNG3 GNG4 GNG5 GNG7 GNG8 GNGT1 GNGT2 GRB2 GSK3B GYS1 GYS2 HGF HIF1A HIF3A HRAS HSP90AA1 HSP90AB1
HSP90B1 IBSP IFNA7 IFNAR1 IFNAR2 IFNB1 IGF1 IGF1R IKBKB IKBKG IL2 IL2RA IL2RB IL2RG IL3RA IL4R IL6R IL7R INS INSR IRS1 IRS2 IRS4 ITGA10 ITGA11
ITGA2 ITGA2B ITGA3 ITGA4 ITGA5 ITGA6 ITGA7 ITGA8 ITGA9 ITGAD ITGAE ITGAL ITGAM ITGAV ITGAX ITGB1 ITGB2 ITGB3 ITGB4 ITGB5 ITGB6 ITGB7 ITGB8 JAK1 JAK2
JAK3 KDR KIT KITLG KRAS LAMA1 LAMA2 LAMA3 LAMA4 LAMA5 LAMB1 LAMB2 LAMB3 LAMC1 LAMC2 LAMC3 LIPE LPAR1 LPAR2 LPAR3 LPAR4 LPAR5 LPAR6 MAP2K1 MAP2K2
MAPK1 MAPK3 MDM2 MET MLST8 MTOR NGF NGFR NOS1 NOS2 NOS3 NRAS OSM OSMR PDGFA PDGFB PDGFC PDGFD PDGFRA PDGFRB PDPK1 PELO PFKFB1 PFKFB2 PFKFB3
PFKFB4 PGF PHLPP1 PHLPP2 PIK3C2A PIK3C2B PIK3CA PIK3CB PIK3CD PIK3CG PIK3IP1 PIK3R1 PIK3R2 PIK3R4 PIK3R5 PPARGC1A PPP2CA PPP2CB PPP2R1A PPP2R1B PPP2R2B PPP2R2C PPP2R2D PPP2R3A PPP2R3C
PPP2R5A PPP2R5B PPP2R5C PPP2R5D PPP2R5E PRKAA1 PRKAA2 PRL PRLR PTEN PTK2 RAB10 RAB11B RAB14 RAB2A RAB8A RAF1 RELN RHEB RPS6 RPS6KB1 RPS6KB2 RPTOR SLC2A1 SLC2A2
SLC2A3 SLC2A4 SOS1 SPP1 SREBF1 STK11 STRADA TBC1D1 TCL1A TCL1B TEK THBS1 THBS2 THBS3 THBS4 TNC TNN TNR TNXB TSC1 TSC2 ULK1 VEGFA VEGFB VEGFC
VEGFD VTN VWF

Link: https://www.wikipathways.org/pathways/WP3932.html
